Organism: Aspergillus nidulans FGSC A4
Source: Gene Ontology annotations
Aspect: cellular component
Evidence codes: IEA electronic annotation

Genes annotated directly (3):
- ANIA_04867 (protein gcpC): is active in, IEA
- ANIA_05873 (protein gcpB): is active in, IEA
- mipA: is active in, IEA

GO term: half bridge of mitotic spindle pole body
Structure adjacent to the plaques of the mitotic spindle pole body.
Identifier: GO:0061496
Parent terms: is a half bridge of spindle pole body; part of mitotic spindle pole body
